Structure: MSppaaa
Species: Caenorhabditis elegans
Database: Alliance of Genome Resources curated wild-type expression
Description: embryonic cell
Identifier: WBbt:0005925
Parent terms: is a embryonic cell

Genes expressed here (3):
- egl-18 (Putative transcription factor egl-18): (Nematoda Life Stage, in situ reporter) PMID:11532911
- elt-6 (Transcription factor elt-6): (Nematoda Life Stage, in situ reporter) PMID:11532911
- hlh-2 (Helix-loop-helix protein hlh-2): (Nematoda Life Stage, immunohistochemistry) PMID:9187144
